# Interstitial fibroblast of distal circular smooth muscle, prostate female

Organism: Homo sapiens
Source: Human Reference Atlas ASCT+B tables
Organ: prostate female

Gene markers (3):
- PDGFRA (platelet derived growth factor receptor alpha)
- PLD5 (phospholipase D family member 5)
- SCN7A (sodium voltage-gated channel alpha subunit 7)

Located in: stromal cell of female urethra
